# molsidomine

Organism: Homo sapiens
Source: DSigDB
Evidence: ChEMBL activity

Targets (1):
- ESR1 (estrogen receptor 1): IC50 24673.9 nM
